Organism: Xenopus tropicalis
Source: Gene Ontology annotations
Aspect: molecular function
Evidence codes: IEA electronic annotation

Genes annotated directly (1):
- sarm1 (sterile alpha and TIR motif containing 1): enables, IEA

GO term: NAD+ nucleosidase activity
Catalysis of the reaction: NAD+ + H2O = ADP-D-ribose + nicotinamide + H+.
Identifier: GO:0003953
Synonyms: beta-NAD(+) glycohydrolase activity; diphosphopyridine nucleosidase activity; DPNase activity; NAD glycohydrolase activity; NAD nucleosidase activity; NAD(+) glycohydrolase activity
Parent terms: is a hydrolase activity, hydrolyzing N-glycosyl compounds
